Organism: Rattus norvegicus
Source: Rat Genome Database Pathway Ontology annotations
Evidence codes: ISO sequence orthology

Genes annotated directly: ISO from SMPDB (11):
Farsb Farsa Tat Il4i1 Gstz1 Hgd Fah Hpd Yars1 Got1 Pah

Pathway: phenylketonuria pathway
A group of autosomal recessive disorders resulting from alterations in amino acid metabolism, mostly due to deficiency of hepatic phenylalanine hydroxylase. The enzyme catalyzes the hydroxylation of phenylalanine to tyrosine.
Identifier: PW:0001805
Synonyms: Følling's disease pathway; phenylalaninemia pathway; phenylketonuria disease pathway; PKU pathway
Parent terms: is a inborn error of amino acid metabolism pathway; is a inborn error of brain metabolic pathway
